Organism: Caenorhabditis elegans
Source: Alliance of Genome Resources curated wild-type expression

Genes expressed here (3):
- hlh-2 (Helix-loop-helix protein hlh-2): (Nematoda Life Stage, immunohistochemistry) PMID:9187144
- nhr-2 (Nuclear hormone receptor family member nhr-2): (Nematoda Life Stage, immunohistochemistry) PMID:9133437
- pal-1 (Homeobox protein pal-1): (Nematoda Life Stage, immunohistochemistry) PMID:11133155

Structure: Cpapp
embryonic cell
Identifier: WBbt:0005897
Parent terms: is a embryonic cell
